Organism: Homo sapiens
Source: DSigDB
Evidence: PubChem bioassay activity

Targets (2):
- EHMT2 (euchromatic histone lysine methyltransferase 2): Potency 15.8489 uM
- PDE4B (phosphodiesterase 4B)

Compound: MUSCARINE
